Organism: Homo sapiens
Source: Enrichr library Tissue Protein Expression from Human Proteome Map
Set type: proteins with high abundance in a cell line or tissue by mass spectrometry
Resource: http://www.humanproteomemap.org/index.php

Genes (301):
ABCA7 ACCSL ADAMTS5 AFF3 AIM2 AKAP12 ALCAM ALDH8A1 ALPL AMOT AMOTL1 ANGPTL2 ANKH ANKRD54 ANO4 ANTXR1 AP1AR APH1A APH1B AQP7 ASIC4 ATG14 ATP6V0A4 ATXN7 AVIL
BCAS4 BEND5 BNIP3L BPIFC C16orf86 C1GALT1 CACNA1B CACNA2D4 CACNG5 CACUL1 CCDC106 CCDC117 CCDC171 CCDC28A CCDC32 CCDC77 CCDC81 CCL24 CCN5 CCNB3 CD1C CD200 CDCA7L CDH2 CDK5R1
CEBPG CEP112 CFAP184 CFAP418 CHMP4C CHPF2 CHRNA10 CIMAP1C CIROZ CLDND1 CLEC17A CLEC2D CLK1 CLK4 CNEP1R1 CNNM4 COL13A1 COL14A1 COPS9 CST9L CTSK CWC25 CXorf58 CYP19A1 CYP2C9
DALRD3 DCLRE1C DDX25 DEUP1 DHFR DNAH3 DOC2B DPF3 DRC4 DUSP13B EFHC2 EFS ELK1 ENTHD1 EPHA4 ESCO1 ETFRF1 FAABTP FAM117B FAM193A FAM204A FAM234B FAM53B FAT1 FBXO17
FBXW7 FCMR FRMD3 FRZB GAPT GCSAM GJD4 GLRB GOLGA6A GOLGA6C GOLGA6D GPANK1 GPM6A GPR18 GPR37 GUCD1 HDAC9 HFE HHEX HOXD3 HROB IL10RB IL4R INPP5F INSYN2A
IRF1 ISCA1 IZUMO1 KBTBD8 KCNH2 KCNQ2 KDM4A KLHL17 KLHL18 LGI4 LIAT1 LOC100653084 LOC100653245 LOC100653247 LOC642131 LPAR5 LRRC49 LRRC63 LTBP2 LYG1 MAP1LC3B MAP1LC3B2 MAP2 MDGA2 MDM4
MELK MFHAS1 MLX MPC1L MRM2 MTRFR MTX3 N4BP2L2 NAIF1 NALF2 NAV2 NCKAP5 NDST1 NEK2 NEMP2 NEXMIF NOSTRIN NOXA1 NUAK2 OBI1 OLIG1 OTUD1 OTUD3 P2RY10 PACC1
PAX7 PAX8 PCARE PCDHGA11 PCDHGA12 PCDHGA3 PCDHGA7 PCMTD1 PCSK7 PEDS1 PEX39 PGR PI4K2B PLEKHG1 PNPLA7 PPM1D PRICKLE1 PSD3 PXDN RACGAP1 RBFA RFXANK RNF121 RNF141 RNF216
RUBCNL RXFP1 S100A13 SACK1C SCG3 SEC14L1 SENP6 SERINC1 SH2B2 SHANK1 SHANK2 SHCBP1L SIDT2 SKIL SLBP SLC22A10 SLC25A27 SLC25A28 SLC2A11 SLC35F2 SLX4 SNX16 SNX19 SNX22 SPACA3
SPAG11A SPATA31H1 SRGAP3 SSX2 SSX2B SSX3 SSX5 STARD10 SYT1 SYT2 SYT3 SYT5 SYT7 TACR1 TCAF1 TCEAL2 TCF12 TCF3 TGFBR3L THRB TIFA TIGD6 TLR9 TM4SF19 TMEM101
TMEM134 TMEM38B TMEM82 TMSB15A TMSB15B TNFRSF13C TNFRSF17 TNS2 TOP3A TPCN1 TPD52L1 TPRG1 TREML2 TRIB3 TRIM13 TRIM40 TRPV3 TSPAN3 TTC17 TXNIP TYSND1 TYW3 UBXN11 UGT1A10 UGT1A7
UGT1A8 UGT1A9 USP44 USP6NL WEE1 XKRX ZBTB24 ZC2HC1A ZCCHC13 ZIC4 ZKSCAN2 ZNF140 ZNF180 ZNF23 ZNF335 ZNF33B ZNF385C ZNF432 ZNF513 ZNF577 ZNF608 ZNF672 ZNF790 ZNF805 ZRANB3
ZSCAN32

Set: b cells
